Disease: Renal Ischemia
Species: Rattus norvegicus
Database: Rat Genome Database disease ontology annotations
Description: A hypoperfusion of the blood through the kidney caused by a pathologic constriction or obstruction of its blood vessels, or an absence of blood circulation.
Identifier: DOID:9005465
Synonyms: kidney ischemia
Parent terms: is a ischemia; is a kidney disease
Evidence codes: IEP expression pattern; IMP mutant phenotype; ISO sequence orthology

Genes annotated directly (3):
- Apaf1 (apoptotic peptidase activating factor 1): treatment, IMP PMID:25330150
- Lcn2 (lipocalin 2): ISO PMID:27800610
- Xdh (xanthine dehydrogenase): IEP PMID:2253787
